PTPN20B
Homo sapiens, Harmonizome dataset Pathway Commons Protein-Protein Interactions

protein tyrosine phosphatase, non-receptor type 20. The product of this gene belongs to the family of classical tyrosine-specific protein tyrosine phosphatases. Many protein tyrosine phosphatases have been shown to regulate fundamental cellular processes. The encoded protein appears to be targeted to sites of actin polymerization. A pseudogene of this gene has been defined on chromosome 10. Alternative splicing results in multiple transcript variants. [provided by RefSeq, Apr 2014] (NCBI Entrez Gene Database, 26095)

Link: http://www.ncbi.nlm.nih.gov/gene/26095
Set type: interacting protein
Association: protein-protein associations from low-throughput or high-throughput protein-protein interaction data
Measurement: association by data aggregation

Genes (1):
- NRF1 (nuclear respiratory factor 1)
